Organism: Mus musculus
Source: miEAA, GO Annotations indirect mature

microRNAs (2):
mmu-miR-370-3p mmu-miR-5046

microRNA set: positive regulation of estrogen secretion (GO:2000863)
